# PMC10363146-41598 2023 38681 MOESM1 ESM.pdf-508-SIK1 SIK1

Organism: Homo sapiens
Source: Enrichr library Rummagene kinases
Set type: gene sets mined from supplementary tables of open-access papers
Resource: https://rummagene.com/

Genes (27):
- RXFP2 (relaxin family peptide receptor 2)
- DEDD2 (death effector domain containing 2)
- EBF2 (EBF transcription factor 2)
- F11R (F11 receptor)
- CTDSPL2 (CTD small phosphatase like 2)
- IQCB1 (IQ motif containing B1)
- GCSAM (germinal center associated signaling and motility)
- NPTN (neuroplastin)
- DNAJB1 (DnaJ heat shock protein family (Hsp40) member B1)
- ABL2 (ABL proto-oncogene 2, non-receptor tyrosine kinase)
- TTBK2 (tau tubulin kinase 2)
- LYN (LYN proto-oncogene, Src family tyrosine kinase)
- ABCC5 (ATP binding cassette subfamily C member 5)
- FNIP2 (folliculin interacting protein 2)
- GPR107 (G protein-coupled receptor 107)
- GAPVD1 (GTPase activating protein and VPS9 domains 1)
- RPAP1 (RNA polymerase II associated protein 1)
- LLPH (LLP homolog, long-term synaptic facilitation factor)
- PTPRM (protein tyrosine phosphatase receptor type M)
- CFAP47 (cilia and flagella associated protein 47)
- GHITM (growth hormone inducible transmembrane protein)
- NFIC (nuclear factor I C)
- HUWE1 (HECT, UBA and WWE domain containing E3 ubiquitin protein ligase 1)
- STIMATE (STIM activating enhancer)
- A2M (alpha-2-macroglobulin)
- GLRX3 (glutaredoxin 3)
- ZHX1 (zinc fingers and homeoboxes 1)

Study: PMC10363146
